Disease: high grade glioma
Species: Mus musculus
Database: Rat Genome Database disease ontology annotations
Description: A cell type cancer that has material basis in glial cells and is located in brain or located in spine.
Identifier: DOID:3070
Synonyms: glial cell tumor; glial cell tumors; glioma; gliomas; malignant glioma; malignant gliomas
Parent terms: is a cell type cancer; is a spinal disease; is a brain cancer; is a bone cancer
Child terms with annotated genes: brain glioma (31); diffuse midline glioma, H3 K27-altered (33); histone mutated tumor (7); diffuse pediatric-type high-grade glioma, H3-wildtype and IDH-wildtype (28); dysembryoplastic neuroepithelial tumor (5); malignant astrocytoma (374); oligodendroglioma (13); spinal cord glioma (2); brain stem glioma (4); mixed glioma (1); Ependymomas (53)
Further genes annotated only to more specific terms: 311
Evidence codes: EXP inferred from experiment; IAGP association of genotype and phenotype; IEP expression pattern; IMP mutant phenotype; ISO sequence orthology

Genes annotated directly (223):
- Hgf: ISO from ClinVar | disease progression, ISO PMID:12115353
- Atg7: treatment, ISO PMID:25542083
- Lig4 (ligase IV, DNA, ATP-dependent): ISO PMID:23663450
- Myh14: ISO from ClinVar PMID:28492532
- Fgf2: ISO from CTD PMID:10673511
- Ntrk2 (neurotrophic tyrosine kinase, receptor, type 2): ISO from CTD PMID:24705251
- Flt3l: treatment, ISO PMID:15564139
- Pdap1 (PDGFA associated protein 1): severity, ISO PMID:27448842
- Map2k1: ISO PMID:21057530
- Camk2a: ISO from ClinVar | disease progression, ISO PMID:29393370
- Mapk3: IMP PMID:27256374
- Gstp1: ISO from CTD PMID:16899598 | susceptibility, ISO PMID:15006924
- F5: ISO from ClinVar PMID:28492532
- Dll4: ameliorates, IMP PMID:17183313
- Ctsb: ISO PMID:17287256
- Msh6: ISO from ClinVar PMID:10471527
- Plekhg5: ISO from ClinVar PMID:16199547
- Opa1: ISO from ClinVar PMID:25741868
- Suz12: ISO from CTD PMID:25119042
- Cc2d2a: ISO from ClinVar PMID:25741868
- Cdk4: IMP PMID:21844184 | disease progression, ISO PMID:23761023
- Bmpr1a: ISO from ClinVar PMID:26467025
- Mgmt: ISO from CTD PMID:16033832
- Ndrg4: ISO from ClinVar | disease progression, ISO PMID:22399192
- Hoxd11: ISO from CTD PMID:33614284
- Angpt2: ISO PMID:18615861
- Barhl1: ISO PMID:28956815
- Sh3gl1: disease progression, ISO PMID:23050879 | severity, ISO PMID:23050879
- Dnmt1: ISO from ClinVar PMID:25741868
- Nlrp1a: ISO from ClinVar PMID:25741868
- Rtel1: ISO from CTD PMID:19578366
- Ccn1: exacerbates, ISO PMID:15026334
- Clcn5: ISO from CTD PMID:12843258
- Cav1: ISO PMID:22528460
- Igf1: severity, ISO PMID:21788435
- Tnc: ISO from ClinVar; ISO PMID:16928692
- Trim29: ISO from CTD PMID:30929997
- Cdkn2a: ISO from CTD PMID:15814359 | disease progression, ISO PMID:11314047
- Il12b: ISO from CTD PMID:18176109
- Myb (Myb proto-oncogene, transcription factor): ISO from CTD PMID:23583981
- Clcn3: ISO from ClinVar; ISO from CTD PMID:12843258
- Nos3: ISO PMID:14672505
- Camkk2: disease progression, ISO PMID:27012733
- Phldb1: ISO from CTD PMID:19578367
- Amotl1: ISO from CTD PMID:34480788
- Cog5: ISO from ClinVar PMID:28492532
- Lztr1 (leucine-zipper-like transcriptional regulator, 1): ISO from ClinVar PMID:25741868
- Ros1: ISO from CTD PMID:19276365
- Nf1: ISO from ClinVar PMID:10712197; ISO from CTD PMID:25119042 | disease progression, ISO PMID:26190195
- Ndufs2: ISO from ClinVar PMID:20818383
- Cxcr3: ISO PMID:16434036
- Fgfr1: ISO from CTD PMID:23583981
- Akt2 (Akt serine/threonine kinase 2): ISO PMID:19330838
- Bad: ISO PMID:16944316
- Fbxw7: ISO from CTD PMID:18931460
- Dlk1: ISO PMID:16288219
- Epor: ISO PMID:21749867
- Atrx (ATRX, chromatin remodeler): ISO PMID:23104868; ISO from CTD PMID:23583981; ISO from ClinVar PMID:26482474
- Mocs1: ISO from ClinVar PMID:25741868
- E2f3: disease progression, ISO PMID:28337965
- Bdkrb2: ISO PMID:20080302
- Tnfsf10 (tumor necrosis factor (ligand) superfamily, member 10): ISO from ClinVar; ISO from CTD PMID:16820965
- H2-M2: ISO from CTD PMID:14511464
- Hmgb1: treatment, ISO PMID:10830965
- Csf1: ISO PMID:15728459
- Hras: IAGP from MouseDO; ISO from CTD PMID:30619488
- Pcmt1: ISO PMID:15857672
- Pde1c: ISO from ClinVar PMID:25741868
- Slc44a1: ISO PMID:26671581
- Slc6a3: ISO PMID:14698456
- Ptgs2: ISO from CTD PMID:15561105
- Egf: susceptibility, ISO PMID:17473192; ISO PMID:22106858
- Chi3l1: ISO from CTD PMID:20506295
- Efl1: ISO from CTD PMID:25015090
- Il7: ISO PMID:10078962
- Tmem165: ISO from ClinVar PMID:28492532
- Mthfr: ISO from ClinVar PMID:25736335
- Sdhaf2: ISO from ClinVar PMID:16199547
- Gpc3: ISO from ClinVar PMID:24033266
- Mmp2: treatment, ISO PMID:19292920
- Rassf1: ISO PMID:17325427
- F2: treatment, ISO PMID:15975137
- Braf: ISO from CTD PMID:23583981
- Xrcc1: ISO from ClinVar; ISO from CTD PMID:25227852 | susceptibility, ISO PMID:23534771
- Xaf1: ISO from CTD PMID:28122345
- Nfat5 (nuclear factor of activated T cells 5): ISO from ClinVar PMID:28492532
- Araf: disease progression, ISO PMID:27852048
- H3f3a: ISO from CTD PMID:22286216
- Igf1r: ISO PMID:18562769
- Qrich1: ISO from ClinVar PMID:25741868
- Egfr: ISO from ClinVar PMID:28492532; ISO PMID:7606735 | treatment, ISO PMID:10616092
- Dmxl1: ISO from CTD PMID:16865689
- Cat: ISO from ClinVar; ISO from CTD PMID:21138464
- Erbb2: ISO from CTD; ISO from OMIM; ISO from ClinVar PMID:15457249
- Sirt2: treatment, ISO PMID:23522375
- Ccnd1: IMP PMID:21844184 | disease progression, ISO PMID:21844184 | susceptibility, ISO PMID:22304571
- Tnf: ISO from CTD PMID:22199285 | treatment, ISO PMID:11810046
- Kdr: disease progression, IMP PMID:20501615 | severity, ISO PMID:10506722
- St6gal1: ISO from ClinVar | treatment, ISO PMID:11559557
- Areg: ISO PMID:8621257
- Ube2k: ISO from CTD PMID:38963134
- Ehd1 (EH-domain containing 1): ISO from CTD PMID:35616188
- Xrcc3: susceptibility, ISO PMID:23534771
- Cyp2e1 (cytochrome P450, family 2, subfamily e, polypeptide 1): ISO PMID:12540498
- Rnf43 (ring finger protein 43): exacerbates, ISO PMID:25755738
- Nadsyn1: ISO from ClinVar | susceptibility, ISO PMID:22740028
- Mki67: ISO PMID:22262719
- Csrp2: ISO from CTD PMID:38744347
- Il2: treatment, ISO PMID:12864971
- Hexa: ISO from ClinVar PMID:10083731
- Ercc1: susceptibility, ISO PMID:25867436
- Ntrk3: ISO from CTD PMID:24705251
- Cdkn2b: ISO from CTD PMID:19578366
- Mybl1: ISO from CTD PMID:23583981
- Mir215 (microRNA 215): disease progression, ISO PMID:28573541
- Slc7a5 (solute carrier family 7 (cationic amino acid transporter, y+ system), member 5): ameliorates, ISO PMID:16496379
- Ddr1: ISO from ClinVar | severity, ISO PMID:16652150
- Hmgn5: ISO from CTD PMID:22109888
- E2f1: severity, ISO PMID:28042322
- Slc5a5: ISO from CTD PMID:12489024
- Tsc1: ISO from ClinVar PMID:25741868
- Pik3r1 (phosphoinositide-3-kinase regulatory subunit 1): ISO from ClinVar PMID:27048880
- Mtor: severity, ISO PMID:20878445
- B9d1: ISO from ClinVar PMID:17576681
- Igfbp3: severity, ISO PMID:21788435
- Raf1: ISO from ClinVar; ISO from CTD PMID:23583981
- Cd40: treatment, IMP PMID:24878890
- H3c2: ISO from CTD PMID:22286216
- Pdgfra: ISO from ClinVar PMID:27993330
- Sox6: ISO PMID:15696967
- Gstm3: ISO PMID:16598069
- Pik3r3: treatment, ISO PMID:28260020
- Idh1: ISO from ClinVar PMID:18772396; ISO from CTD PMID:19901110; ISO from ClinVar PMID:25741868 | susceptibility, ISO from OMIM
- Pou5f1: ISO from CTD PMID:35506701
- Cd80: ISO PMID:10078962
- Gdnf: ISO from CTD PMID:19138852
- Pole: ISO from ClinVar PMID:25741868
- Hdac3: ISO from ClinVar | disease progression, ISO PMID:23685192
- Sphk1: ISO PMID:17316399
- Dcn: disease progression, ISO PMID:15475879
- Prkca: ISO PMID:26671581
- Brca2: ISO from CTD; ISO from OMIM; ISO from ClinVar PMID:10227398; 22 more
- Cntn2: severity, ISO PMID:11280781
- Il10: susceptibility, ISO PMID:20406895
- H2-Q1: ISO from ClinVar; ISO from CTD PMID:14511464
- Ppm1d: ISO from ClinVar; ISO from CTD PMID:24880341
- Cdk6: ISO PMID:9102208 | severity, ISO PMID:22736304
- Camk2b: disease progression, IEP PMID:15750623
- Il18: treatment, IMP PMID:18725309
- Stmn1: ISO from ClinVar; ISO from CTD PMID:17440165
- Ercc2: susceptibility, ISO PMID:11319176
- Smchd1: ISO from ClinVar PMID:25741868
- Ifng: ISO PMID:10078962
- Cdkn1a (cyclin dependent kinase inhibitor 1A): severity, ISO PMID:18791688; ISO PMID:20844987 | treatment, ISO PMID:9144534
- Acvr1: ISO from ClinVar; ISO from CTD PMID:24705251
- Msh2: ISO from ClinVar PMID:11726306
- Tfrc: ISO from CTD PMID:16904380
- Nek1: ISO from ClinVar PMID:22499340
- Ptpn11: ISO from ClinVar PMID:11704759
- Pten: ISO from OMIM; ISO from ClinVar PMID:10076877; ISO from ClinVar PMID:10232405; 3 more
- Top2a: ISO from ClinVar; ISO from CTD PMID:18402387
- Ccr4: ISO from CTD PMID:17522861
- Pik3ca: ISO from ClinVar PMID:15016963; ISO PMID:16847462
- Kdm5b: ISO from ClinVar; ISO PMID:25450384 | disease progression, ISO PMID:25450384
- Isg15: ISO from CTD PMID:35506701
- Mylk: ISO from CTD PMID:10232591
- Spp1: ISO from CTD PMID:16651633; ISO PMID:16651633
- Apod: ISO from ClinVar; ISO from CTD PMID:16865689
- Ctnnb1: ISO from ClinVar PMID:10597266
- Il12a: ISO from CTD PMID:18176109
- Setdb1: ISO from ClinVar | severity, ISO PMID:23943221
- Kras: severity, IMP PMID:19435821; ISO PMID:22207524
- Atp1b2: ISO from ClinVar; ISO from CTD PMID:16865689
- C3: ISO from ClinVar | treatment, IMP PMID:21678475
- Tert: ISO from CTD PMID:18021753; ISO from ClinVar PMID:23348503
- Sod1: ISO from CTD PMID:11861405
- Il4: treatment, IMP PMID:9973213
- Aspm (abnormal spindle microtubule assembly): disease progression, ISO PMID:20142996
- Fam107a: ISO from CTD PMID:16865689
- Slc2a2: ISO from ClinVar PMID:11810292
- Fth1: ISO from CTD PMID:21385903
- Hspa5: ISO PMID:21112319
- Mdk: ISO from CTD PMID:21233844
- Abcb1b: ISO PMID:16574265
- Met: ISO from ClinVar; ISO PMID:18194445
- Bcan: ISO PMID:12799382; ISO PMID:16061654 | severity, ISO PMID:11585735; ISO PMID:23253190
- Trpv4: ISO from CTD PMID:33629929
- Ntrk1: ISO from CTD PMID:24705251
- Kmt2d: ISO from ClinVar PMID:24705251
- Gja1 (gap junction protein, alpha 1): ISO PMID:22808518
- Epo (erythropoietin): ISO PMID:21749867
- Xbp1: ISO from CTD PMID:21138464
- Entpd2: ISO PMID:19558578
- Cav2: ISO PMID:22528460
- Dcx: IMP PMID:17178868 | disease progression, ISO PMID:21477071 | treatment, IMP PMID:19681167
- Cp: ISO from ClinVar PMID:28492532
- Pot1a: ISO from ClinVar PMID:16199547; ISO from ClinVar PMID:17576681; ISO from ClinVar PMID:24686846
- Plk1: ISO from CTD PMID:22000864
- Lgals3: disease progression, ISO PMID:23179497
- Yeats4: ISO PMID:11521196
- Atf5: ISO from CTD PMID:28861715
- Serpine1: ISO PMID:14977830
- Ercc5: susceptibility, ISO PMID:23534771
- Pdgfb: ISO PMID:21677873 | severity, ISO PMID:26945107; ISO PMID:27448842
- Qki: ISO from CTD PMID:26829751
- Clcn2: ISO from CTD PMID:12843258
- Tes: disease progression, ISO PMID:27899997
- Gstm1: severity, ISO PMID:10965818
- Psd3: ISO from CTD PMID:16865689
- Lta: treatment, ISO PMID:1883913
- Stt3a: ISO from ClinVar PMID:25741868
- Dnajb6: ISO from ClinVar PMID:28492532
- Chaf1a: susceptibility, ISO PMID:18048407
- Trp53: EXP from CTD PMID:25119042; ISO from OMIM; ISO from ClinVar PMID:10089074; 18 more
- Hells: severity, ISO PMID:28042322
- Chaf1b: disease progression, ISO PMID:24039914
- Efemp1 (epidermal growth factor-containing fibulin-like extracellular matrix protein 1): ISO PMID:19887559
- Plau: severity, ISO PMID:7604873
- Bmi1: ISO from CTD PMID:23383216
- Fas: severity, IMP PMID:11440439
- Brd7: ISO PMID:24404152
- Birc5: ISO PMID:17701349
- Pdgfa (platelet derived growth factor, alpha): ISO PMID:21490965

Genes annotated directly: ISO from ClinVar (1273):
2700049A03Rik, 4933430I17Rik, Aadat, Aagab, Aars1, Abcb10, Abcb1a, Abcb7, Abcc1, Abcc3, Abcc5, Abcc9, Abce1, Abcf1, Abcg4, Abi2, Abraxas2, Acacb, Acbd5, Aco1, Acsf2, Acsl3, Actn1, Adam29, Adam9,
Adamts10, Adamts19, Adamts20, Adamtsl2, Adap2, Adcy1, Adgrv1, Adissp, Agfg1, Agl, Ahsa1, Aimp1, Ak2, Akap9, Aknad1, Aldh1l1, Aldh1l2, Aldh7a1, Alkbh1, Alkbh2, Alkbh6, Alms1, Amfr, Amz1, Amz2,
Ank2, Ankfy1, Ankle2, Ankrd17, Ankrd46, Anks3, Ano8, Anxa6, Ap2b1, Ap5s1, Apbb1ip, Apbb2, Aptx, Arel1, Arf5, Arfgef3, Arhgap21, Arhgap27, Arhgap32, Arhgap44, Arhgef18, Arhgef2, Arhgef25, Arhgef26, Arid1b,
Arid4b, Arl6ip5, Armh3, Arpc2, Arvcf, Asap1, Asb4, Ascl1, Ash1l, Asic2, Asrgl1, Atad2, Atf2, Atf6b, Atg101, Atg2a, Atp10b, Atp11b, Atp11c, Atp13a1, Atp13a2, Atp13a3, Atp13a5, Atp23, Atp2a2,
Atp2b2, Atp5f1c, Atp9b, Atr, Atraid, Atrnl1, B4galnt1, B4galnt4, B4galt4, Baat, Bag4, Bag6, Bax, Baz1a, Bbx, Bcl2, Bcl9, Bclaf1, Bend2, Birc6, Bltp3b, Brd2, Brms1l, Btbd1, Btn2a2,
Bub1, Bud23, C2cd3, C9orf72, Ca11, Cacna1a, Cacna1b, Cacna2d1, Cacng2, Cadm1, Cadps, Caln1, Camk2g, Camsap2, Cand1, Capn15, Caskin1, Catspere2, Cby1, Ccdc106, Ccdc137, Ccdc146, Ccdc158, Ccdc159, Ccdc18,
Ccdc22, Ccdc32, Ccdc6, Ccdc85a, Cchcr1, Ccnl1, Ccnt2, Ccr8, Cct3, Cct7, Cd109, Cd200, Cd2ap, Cd72, Cdc27, Cdc42se2, Cdc6, Cdh9, Cdk1, Cdk16, Cdk19, Cdk7, Cdkn3, Cdyl, Cebpz,
Celsr2, Cep104, Cep162, Cep250, Cep44, Cep97, Cercam, Ces3b, Cfap210, Cfap263, Cfap300, Cfap46, Cfl1, Chchd2l2, Chd1, Chd3, Chd5, Chd8, Chgb, Chtf18, Ciao1, Ciao2a, Cic, Ckap5, Clasp2,
Clec16a, Clip1, Clk1, Clk4, Clspn, Cltc, Cluh, Cma1, Cndp2, Cnga3, Cnih2, Cnih3, Cnksr2, Cnot1, Cntnap4, Cobl, Cog4, Cog8, Col11a1, Col14a1, Col16a1, Col20a1, Col22a1, Col27a1, Col4a2,
Col6a5, Cops6, Cops7b, Cops8, Coq2, Cox20, Cox6b1, Cox7b, Coxfa4, Cpeb4, Cpne1, Cpne6, Cps1, Cpsf6, Crabp2, Cracdl, Crb1, Crebbp, Crebl2, Creld1, Crtc2, Cryzl1, Csde1, Csf1r, Csmd2,
Csmd3, Cst3, Cstb, Cstf1, Ctdspl2, Ctnna2, Ctnna3, Ctr9, Cttnbp2, Cul2, Cul4b, Cwf19l1, D630045J12Rik, D930020B18Rik, Dab1, Dab2ip, Daglb, Daw1, Daxx, Dbn1, Dbr1, Dcaf10, Dcaf17, Dclk2, Dcp1a,
Dcph1, Ddx47, Ddx5, Ddx51, Ddx56, Decr2, Dennd1a, Dennd4a, Dennd4c, Depdc1b, Deptor, Dgkg, Dhrs11, Dhx30, Dhx34, Dhx36, Dip2b, Dip2c, Dld, Dmd, Dmtf1, Dnah7b, Dnah9, Dnaja1, Dnajc16,
Dnajc3, Dnmt3a, Dnmt3b, Dnttip1, Dock1, Dock4, Dpagt1, Dpy19l2, Draxin, Dstyk, Dtx1, Dus3l, Dusp12, Dusp14, Dusp2, Dync1h1, Dync2li1, Dzip1, E2f5, Ecd, Ech1, Echdc2, Ecpas, Ect2, Edc3,
Edem3, Eef1a1, Eef1akmt1, Eef1d, Eefsec, Eif2ak1, Eif2ak2, Eif2s3x, Eif3b, Eif3l, Eif4g1, Eif5a, Eif5b, Elapor1, Elmod3, Elovl5, Elp2, Elp4, Elp5, Emp3, Endov, Engase, Eno1, Enpep, Entrep1,
Ep300, Epha6, Erap1, Erf, Ergic1, Esrrb, Esrrg, Etnppl, Ewsr1, Exoc2, Extl1, Fam117b, Fam168b, Fam171b, Fam193b, Fam221a, Fam241a, Fam32a, Fam53b, Fam76b, Fam98a, Fancd2, Fanci, Fastkd1, Fastkd2,
Fbln1, Fbxo10, Fbxo22, Fbxo25, Fbxo47, Fbxo6, Fbxo8, Fbxw11, Fcgbp, Fchsd1, Fchsd2, Fez1, Fhod3, Fip1l1, Fkbp5, Flii, Flnb, Flot1, Flvcr1, Fnbp4, Fnta, Foxj3, Foxn2, Foxr1, Fra10ac1,
Frmpd4, Fry, Fryl, Fsaf1, Fst, Fubp1, Fus, Fyco1, Gabarapl1, Gabbr1, Gabbr2, Gabpa, Gabrb3, Gabrg3, Galnt1, Galnt16, Galnt18, Galnt2, Galt, Ganab, Ganc, Gapvd1, Gart, Gatad2b, Gatb,
Gatc, Gcdh, Gcn1, Gda, Gdi2, Gfap, Gfpt2, Gga2, Gigyf2, Glis2, Glod4, Gls, Glt1d1, Gm128, Gm38656, Gm614, Gm6185, Gmeb1, Gmnn, Gmpr2, Gne, Golga5, Gpc1, Gpr137, Gpr155,
Gpr161, Gpr180, Gpr39, Grhl3, Gria2, Grik3, Grik4, Grk2, Grm2, Grm8, Grsf1, Gsdme, Gsn, Gstm5, Gtf3c4, Guf1, H2-Oa, H6pd, Harbi1, Hbp1, Hck, Hcn3, Hdac9, Heatr1, Heatr3,
Hectd4, Hecw1, Hecw2, Helz, Herc1, Herc2, Hira, Hivep3, Hlcs, Hnrnpc, Hnrnpu, Hook2, Hps3, Hsp90ab1, Hspa4, Hspd1, Htt, Hyou1, Ibtk, Ice1, Iffo1, Ifnar1, Ifrd2, Ift172, Igfbp7,
Igsf11, Ikbkb, Ikzf4, Il17rd, Il5ra, Ilf3, Impact, Incenp, Inf2, Ino80, Insl6, Ints1, Ints13, Ints2, Ints4, Ints6l, Ints7, Ip6k1, Ipo11, Ipo7, Ipo8, Ipo9, Iqgap1, Irf7, Isoc2a,
Itfg2, Itga7, Itgav, Itgax, Itgb1bp1, Itpk1, Itpka, Itpr1, Itsn1, Jakmip2, Jazf1, Kank1, Kat6a, Kat6b, Katnip, Kcnab2, Kcnip3, Kcnk2, Kcnq2, Kcnt2, Kdm3a, Kdm4a, Kdm4b, Kdm5a, Kdm5c,
Kdm8, Khdc4, Khnyn, Khsrp, Kif13b, Kif1a, Kif1b, Kif21b, Kif2c, Kif5a, Kifap3, Klc4, Klhl2, Klhl20, Klhl5, Kmt2a, Kmt2c, Knstrn, Kntc1, Kptn, Ksr2, Ktn1, Lamb1, Lamc1, Lamtor3,
Laptm4a, Lbh, Lclat1, Ldhc, Leng8, Lgals9, Limch1, Limd1, Limk1, Limk2, Lin28a, Lipa, Lmbr1l, Lpcat2, Lpin2, Lrch1, Lrp1, Lrp1b, Lrrc1, Lrrc34, Lrrc39, Lrrc41, Lrrc8b, Lrrfip2, Lrriq1,
Lrriq4, Ltbp4, Ltn1, Lyst, M6pr, Madd, Magi2, Map1b, Map3k12, Map4, Map4k3, Map7d3, Mapk1, Mapk8ip1, Mapkapk2, Marchf10, Marchf5, Marchf6, Mark2, Mark3, Mars1, Mast1, Mastl, Matr3, Mau2,
Mavs, Mbd1, Mboat2, Mbtd1, Mbtps1, Mccc2, Mcm10, Mcm6, Mcm8, Mctp1, Mcts1, Mcu, Mdga1, Med12, Med13, Med13l, Med4, Med6, Mef2a, Megf10, Mest, Mettl25b, Mettl26, Mfap1a, Mff,
Mfsd12, Mgrn1, Mgst3, Mib1, Mical3, Mipep, Mkrn2, Mllt11, Mmachc, Mmp10, Mmp20, Mmp9, Mnd1, Mon1b, Mro, Mrpl19, Mrpl50, Ms4a4a, Ms4a6c, Msl3, Msn, Msx2, Mtbp, Mtfr2, Mtmr12,
Mtrex, Mtrf1l, Mtss1, Mvb12a, Mycbp2, Myo10, Myo1c, Myo3b, Myo5a, Myof, Myom1, Myom2, Myt1, Myt1l, N4bp1, Naaladl2, Nab2, Nae1, Nanos3, Nap1l1, Napg, Nars2, Nasp, Naxd, Nbr1,
Ncaph, Ncaph2, Ncbp1, Ncdn, Nckap5, Nckap5l, Ncoa1, Ndc1, Nde1, Ndor1, Ndrg2, Ndufv1, Necap2, Negr1, Neil2, Nek6, Nell1, Nell2, Neto2, Nf2, Nfatc1, Nfatc3, Nfkbia, Nfx1, Nipbl,
Nit2, Nlgn3, Nol6, Nop56, Notch1, Notch2, Npas3, Npr2, Nprl3, Nptx1, Nptx2, Nr3c2, Nrde2, Nrxn2, Nsd1, Nsd2, Ntng1, Nubpl, Nucleolin, Nudt14, Numa1, Nup155, Nup205, Nup35, Nupr1,
Oas2, Oga, Orc3, Osbpl5, Otoa, P2rx7, P4htm, Pabir3, Pals2, Pan3, Paqr4, Park7, Parp12, Parpbp, Pask, Pawr, Paxbp1, Pccb, Pced1a, Pcgf5, Pcnx3, Pdcd11, Pdcd4, Pdcd5, Pde2a,
Pde4d, Pde4dip, Pde8a, Pdgfd, Pdia6, Pds5a, Pds5b, Per1, Pex1, Pex13, Pfdn1, Pfkfb4, Pfkm, Pfkp, Pgd, Phf14, Phf2, Phf3, Pi4kb, Pigk, Pigo, Pih1d1, Pik3c2a, Pik3cb, Pik3cd,
Pik3r2, Pikfyve, Pin1, Pip4k2c, Pitpnm2, Pkp4, Plcb3, Pld3, Plekha4, Plekhb1, Plgrkt, Plod2, Plppr4, Plxdc2, Plxna1, Plxna2, Pmpcb, Pno1, Pnp2, Podn, Pola1, Pold3, Pole3, Polg, Poll,
Poln, Polr3b, Polrmt, Ppef1, Pphln1, Ppm1h, Ppp2r1a, Ppp2r3a, Ppp2r5d, Ppp3ca, Ppp3cc, Ppp6r2, Prag1, Prdm15, Prdm4, Prdx1, Prdx4, Preb, Prkch, Prkci, Prpf19, Prpf3, Prpf8, Prpsap1, Prrc2b,
Prrc2c, Prss12, Prxl2a, Psma4, Psmd12, Psmd3, Psme1, Psme3ip1, Psrc1, Ptges2, Pth1r, Ptpa, Ptpdc1, Ptpn13, Ptpn18, Ptpra, Ptprz1, Pwwp2b, Pxmp4, Pxylp1, Pygo2, R3hdm1, Rab28, Rab3gap2, Rab3ip,
Rabl6, Rad51ap2, Rai1, Rala, Ralgapa2, Rapgef2, Rapgef6, Rasal1, Rasal3, Rasgrp2, Rb1, Rbm10, Rbm25, Rbm34, Rcn3, Recql4, Rev3l, Rfxank, Rgl2, Rgs19, Rgs2, Rgs3, Rhd, Rhou, Rigi,
Ripor1, Rnaseh2a, Rnd3, Rnf10, Rnf112, Rnf130, Rnf138, Rnf167, Rnf19a, Rnf19b, Rnf20, Rnf214, Rnf216, Rnf24, Rnf25, Rnf31, Rnf44, Rnf8, Rnmt, Rnpepl1, Ropn1, Rpa1, Rpe65, Rpl35, Rpn2,
Rps12, Rps4x, Rps6kb1, Rps9, Rras2, Rrm1, Rrm2b, Rrp1b, Rsl1d1, Rspry1, Rsrc1, Rtn3, Rundc3a, Runx1, Samd13, Samd4, Samd8, Satb1, Sbno1, Scamp4, Scap, Scaper, Sccpdh, Scg3, Scnn1g,
Scoc, Scyl1, Scyl3, Sdhb, Sdk1, Sec14l1, Sec23a, Sec24a, Sec63, Secisbp2l, Sel1l3, Sema6c, Sephs1, Septin6, Serbp1, Serp2, Serpina5, Serpinc1, Set, Setd2, Setd5, Sf1, Sf3a3, Sf3b1, Sfpq,
Sgsh, Sh2b1, Sh3d19, Shc3, Shd, Shkbp1, Sigmar1, Skida1, Slamf1, Slc12a4, Slc12a6, Slc12a9, Slc19a3, Slc22a17, Slc24a4, Slc25a17, Slc25a36, Slc25a53, Slc30a3, Slc30a6, Slc30a9, Slc33a1, Slc35b3, Slc35e3, Slc35f1,
Slc37a1, Slc38a3, Slc39a7, Slc39a9, Slc41a3, Slc43a2, Slc4a2, Slc4a4, Slc6a15, Slc9a1, Slco5a1, Slf2, Sltm, Smap2, Smarca4, Smarca5, Smarcal1, Smc3, Smpd4, Snap91, Snrnp200, Snrnp70, Snrpb2, Snrpe, Sntg1,
Snupn, Snx10, Snx14, Snx32, Sorcs3, Sox5, Sp110, Sp4, Spag4, Spcs1, Speg, Spin1, Sptbn4, Sptlc1, Srbd1, Srp72, Srrm1, Srsf11, Srsf3, Srsf6, Ssr2, St13, St3gal3, St8sia1, Stab1,
Stag2, Stag3, Stat1, Stat2, Stau2, Stim2, Strip2, Styxl1, Sugp2, Sulf2, Sult1b1, Sumf2, Sumo2, Supt20, Supt6, Supt7l, Sv2a, Swt1, Sympk, Syndig1, Synm, Synrg, Sytl2, Szt2, Taf1a,
Taf1b, Taf4b, Tamalin, Tanc1, Taok1, Tarbp1, Tars1, Tasor2, Tasp1, Tbc1d10b, Tbc1d14, Tbc1d15, Tbl3, Tbp, Tcerg1, Tcf12, Tcf20, Tcf25, Tdrd7, Tekt5, Tenm1, Tenm3, Tgfbrap1, Thada, Thap4,
Thoc1, Thoc2, Thoc5, Thoc6, Thra, Thsd7b, Tia1, Tie1, Tiprl, Tjap1, Tkt, Tle1, Tle3, Tm2d1, Tma16, Tmbim6, Tmem108, Tmem135, Tmem154, Tmem163, Tmem255a, Tmem38a, Tmem41a, Tmem63b, Tmem63c,
Tmem71, Tmod1, Tmprss7, Tmprss9, Tnfaip1, Tnrc18, Tns2, Topbp1, Tor1aip2, Tpm1, Tpm4, Traf5, Tram1, Trank1, Trap1, Trappc8, Trdn, Trerf1, Trim17, Trim28, Trim30a, Trim33, Trim36, Trim58, Trim67,
Trio, Trmt2b, Tro, Trpc4, Trpc5, Tsen2, Tspan15, Tspan6, Ttc13, Ttc3, Ttc38, Ttc39b, Ttc7, Ttll1, Ttll5, Ttll9, Tubgcp3, Txlng, Txndc12, Txndc16, U2af1, Uba1, Uba2, Uba3, Ube2d2a,
Ube2d4, Ube2m, Ube2q2, Ube2w, Ube4b, Ubl7, Ubr5, Ubxn1, Ubxn11, Ubxn6, Ufd1, Uggt1, Uhmk1, Ulk4, Unc119, Unc79, Uqcrh, Ush1c, Usp1, Usp10, Usp13, Usp19, Usp20, Usp28, Usp30,
Usp4, Usp43, Usp9x, Utp11, Utp20, Utp6, Utrn, Vars1, Vav2, Vps13a, Vps13b, Vps13c, Vps13d, Vps16, Vps33b, Vps52, Vstm4, Vwa1, Vwa3b, Washc2, Wdr3, Wdr33, Wdr35, Wdr41, Wdr45,
Wdr5, Wdr88, Wnt2, Wrn, Wwp2, Xab2, Xpnpep1, Xpo6, Xrcc5, Xrcc6, Xrn2, Ythdc2, Zan, Zbtb11, Zbtb48, Zbtb7b, Zcchc14, Zdhhc17, Zdhhc18, Zdhhc24, Zdhhc4, Zdhhc9, Zfp12, Zfp143, Zfp207,
Zfp236, Zfp280d, Zfp318, Zfp423, Zfp446, Zfp457, Zfp512b, Zfp523, Zfp526, Zfp592, Zfp598, Zfp638, Zfp687, Zfp746, Zfp831, Zgrf1, Zkscan3, Zmat3, Zmym4, Zscan18, Zswim8, Zup1, Zxdc
